Gene set: Kidney-L2-Neutrophil
Species: Homo sapiens
Database: Enrichr library Azimuth 2023
Set type: marker genes of a cell type
Resource: https://azimuth.hubmapconsortium.org/

Genes (9):
- ACTB (actin beta)
- CSF3R (colony stimulating factor 3 receptor)
- DHFR (dihydrofolate reductase)
- FTL (ferritin light chain)
- ITM2B (integral membrane protein 2B)
- MXD1 (MAX dimerization protein 1)
- S100A6 (S100 calcium binding protein A6)
- S100A8 (S100 calcium binding protein A8)
- S100A9 (S100 calcium binding protein A9)
